PMC7004532-CAS-111-451-s002.xlsx-delta 1St TAD Only down-Unnamed 1
Homo sapiens, Enrichr library Rummagene signatures

Study: PMC7004532
Set type: gene sets mined from supplementary tables of open-access papers
Resource: https://rummagene.com/

Labelled down (50):
- VPS39 (VPS39 subunit of HOPS complex)
- SNU13 (small nuclear ribonucleoprotein 13)
- EFNA4 (ephrin A4)
- TRMT112 (tRNA methyltransferase activator subunit 11-2)
- SRP68 (signal recognition particle 68)
- FLAD1 (flavin adenine dinucleotide synthetase 1)
- DAP3 (death associated protein 3)
- FEZ2 (fasciculation and elongation protein zeta 2)
- PSD3 (pleckstrin and Sec7 domain containing 3)
- SNAPC4 (small nuclear RNA activating complex polypeptide 4)
- XPO6 (exportin 6)
- RPS19 (ribosomal protein S19)
- ADH5 (alcohol dehydrogenase 5 (class III), chi polypeptide)
- EPB41L2 (erythrocyte membrane protein band 4.1 like 2)
- POLE2 (DNA polymerase epsilon 2, accessory subunit)
- MCM4 (minichromosome maintenance complex component 4)
- UBAP2L (ubiquitin associated protein 2 like)
- SMS (spermine synthase)
- BTG2 (BTG anti-proliferation factor 2)
- CAMLG (calcium modulating ligand)
- NF2 (NF2, moesin-ezrin-radixin like (MERLIN) tumor suppressor)
- PSMD13 (proteasome 26S subunit, non-ATPase 13)
- NELFCD (negative elongation factor complex member C/D)
- SNRPC (small nuclear ribonucleoprotein polypeptide C)
- USP7 (ubiquitin specific peptidase 7)
- ELP2 (elongator acetyltransferase complex subunit 2)
- PPP2R5C (protein phosphatase 2 regulatory subunit B'gamma)
- ATIC (5-aminoimidazole-4-carboxamide ribonucleotide formyltransferase/IMP cyclohydrolase)
- VAMP3 (vesicle associated membrane protein 3)
- MRPL21 (mitochondrial ribosomal protein L21)
- CLTB (clathrin light chain B)
- HMBS (hydroxymethylbilane synthase)
- TSPAN5 (tetraspanin 5)
- RPRD1A (regulation of nuclear pre-mRNA domain containing 1A)
- FAF1 (Fas associated factor 1)
- FBXO5 (F-box protein 5)
- DHX30 (DExH-box helicase 30)
- MYO1B (myosin IB)
- CES2 (carboxylesterase 2)
- MISP (mitotic spindle positioning)
- SEPHS1 (selenophosphate synthetase 1)
- IPPK (inositol-pentakisphosphate 2-kinase)
- LRR1 (leucine rich repeat protein 1)
- UBAP2 (ubiquitin associated protein 2)
- CUL5 (cullin 5)
- HILPDA (hypoxia inducible lipid droplet associated)
- PRMT1 (protein arginine methyltransferase 1)
- RPS16 (ribosomal protein S16)
- MRPL11 (mitochondrial ribosomal protein L11)
- RPL32 (ribosomal protein L32)
